Organism: Homo sapiens
Source: DSigDB
Evidence: PubChem bioassay activity

Targets (16):
- APP (amyloid beta precursor protein)
- CFTR (CF transmembrane conductance regulator): IC50_CF 14.3 uM
- GMNN (geminin DNA replication inhibitor): Potency 0.92 uM; Potency 1.1582 uM
- IDH1 (isocitrate dehydrogenase (NADP(+)) 1): Potency 0.5805 uM
- JAK2 (Janus kinase 2)
- KCNJ1 (potassium inwardly rectifying channel subfamily J member 1)
- MAP1LC3A (microtubule associated protein 1 light chain 3 alpha)
- MDM2 (MDM2 proto-oncogene)
- MDM4 (MDM4 regulator of p53)
- NFKB1 (nuclear factor kappa B subunit 1)
- NPY1R (neuropeptide Y receptor Y1)
- NPY2R (neuropeptide Y receptor Y2)
- PAFAH2 (platelet activating factor acetylhydrolase 2)
- PTBP1 (polypyrimidine tract binding protein 1)
- RELA (RELA proto-oncogene, NF-kB subunit)
- TDP1 (tyrosyl-DNA phosphodiesterase 1): Potency 0.5805 uM; Potency 0.6513 uM

Compound: CHEMBL603129
